# ING2 (inhibitor of growth family member 2)

Organism: Homo sapiens
Source: TFLink, small- and large-scale evidence

Targets (5):
- TMEM71 (transmembrane protein 71)
- ING4 (inhibitor of growth family member 4)
- BCL2 (BCL2 apoptosis regulator)
- MMP13 (matrix metallopeptidase 13)
- HTR5A (5-hydroxytryptamine receptor 5A)
